# CUCUAGC

Organism: Mus musculus
Source: miEAA, miRBase Seed family mature

microRNAs (1):
mmu-miR-1251-5p
